# Norovirus Hu/Norwalk/20139/2009/VNM NTPase (gene: POL)

Organism: Homo sapiens
Source: Enrichr library Virus-Host PPI P-HIPSTer 2020
Set type: human proteins that interact, or are predicted to interact, with a virus or viral protein
Resource: http://phipster.org/

Genes (14):
PKM, YWHAQ, YWHAB, GRB2, YWHAH, STAT1, YWHAG, BRCA1, VCP, SRC, TAP2, TK1, YWHAZ, YWHAE
